# MP:0005294 abnormal heart ventricle morphology

Organism: Mus musculus
Source: Enrichr library MGI Mammalian Phenotype 2017
Set type: genes associated with a phenotype

Genes (77):
- Abl1 (Abl proto-oncogene 1, non-receptor tyrosine kinase)
- Adam19 (ADAM metallopeptidase domain 19)
- Por (cytochrome p450 oxidoreductase)
- Casp8 (caspase 8)
- Cited2 (Cbp/p300-interacting transactivator, with Glu/Asp-rich carboxy-terminal domain, 2)
- Clu (clusterin)
- Crk (Crk proto-oncogene, adaptor protein)
- Csrp3 (cysteine and glycine-rich protein 3)
- Cxadr (coxsackie virus and adenovirus receptor)
- Daam1 (dishevelled associated activator of morphogenesis 1)
- Dll4 (delta like canonical Notch ligand 4)
- Ednra (endothelin receptor type A)
- Efnb2 (ephrin B2)
- Egln1 (egl-9 family hypoxia-inducible factor 1)
- Eng (endoglin)
- Fgf16 (fibroblast growth factor 16)
- Fgfr2 (fibroblast growth factor receptor 2)
- Foxh1 (forkhead box H1)
- Gata4 (GATA binding protein 4)
- Gbe1 (1,4-alpha-glucan branching enzyme 1)
- Gja1 (gap junction protein, alpha 1)
- Grhl2 (grainyhead like transcription factor 2)
- Gys1 (glycogen synthase 1, muscle)
- Hand2 (heart and neural crest derivatives expressed 2)
- Hey2 (hairy/enhancer-of-split related with YRPW motif 2)
- Hif1a (hypoxia inducible factor 1, alpha subunit)
- Htr2b (5-hydroxytryptamine (serotonin) receptor 2B)
- Idua (iduronidase, alpha-L)
- Ift140 (intraflagellar transport 140)
- Igf2 (insulin-like growth factor 2)
- Ighmbp2 (immunoglobulin mu DNA binding protein 2)
- Il6 (interleukin 6)
- Il6st (interleukin 6 signal transducer)
- Itgb8 (integrin beta 8)
- Jmjd6 (jumonji domain containing 6)
- Kidins220 (kinase D-interacting substrate 220)
- Kifap3 (kinesin-associated protein 3)
- Lmod2 (leiomodin 2 (cardiac))
- Ly6e (lymphocyte antigen 6 family member E)
- Mir145a (microRNA 145a)
- Myh10 (myosin, heavy polypeptide 10, non-muscle)
- Myh6 (myosin, heavy polypeptide 6, cardiac muscle, alpha)
- Naca (nascent polypeptide-associated complex alpha polypeptide)
- Ncoa6 (nuclear receptor coactivator 6)
- Nkx2-5 (NK2 homeobox 5)
- Nos2 (nitric oxide synthase 2, inducible)
- Nppb (natriuretic peptide type B)
- Nprl3 (nitrogen permease regulator-like 3)
- Nrg1 (neuregulin 1)
- Ntf3 (neurotrophin 3)
- Odad2 (outer dynein arm docking complex subunit 2)
- Ovol2 (ovo like zinc finger 2)
- Pik3cg (phosphatidylinositol-4,5-bisphosphate 3-kinase catalytic subunit gamma)
- Prdm16 (PR domain containing 16)
- Ptcd2 (pentatricopeptide repeat domain 2)
- Rb1cc1 (RB1-inducible coiled-coil 1)
- Rps6ka2 (ribosomal protein S6 kinase A2)
- Rtel1 (regulator of telomere elongation helicase 1)
- Rxra (retinoid X receptor alpha)
- Scn5a (sodium channel, voltage-gated, type V, alpha)
- Scn8a (sodium channel, voltage-gated, type VIII, alpha)
- Sgcd (sarcoglycan, delta (dystrophin-associated glycoprotein))
- Sgcg (sarcoglycan, gamma (dystrophin-associated glycoprotein))
- Sh3pxd2b (SH3 and PX domains 2B)
- Slc6a4 (solute carrier family 6 (neurotransmitter transporter, serotonin), member 4)
- Smad7 (SMAD family member 7)
- Sos1 (SOS Ras/Rac guanine nucleotide exchange factor 1)
- Sptbn1 (spectrin beta, non-erythrocytic 1)
- Ssr1 (signal sequence receptor, alpha)
- Tbx5 (T-box 5)
- Tead1 (TEA domain family member 1)
- Thbs1 (thrombospondin 1)
- Tlr2 (toll-like receptor 2)
- Ttn (titin)
- Ywhae (tyrosine 3-monooxygenase/tryptophan 5-monooxygenase activation protein, epsilon polypeptide)
- Ywhaq (tyrosine 3-monooxygenase/tryptophan 5-monooxygenase activation protein theta)
- Zfpm2 (zinc finger protein, multitype 2)
